Organism: Homo sapiens
Source: miEAA, GO Annotations indirect mature

microRNAs (337):
hsa-let-7a-5p, hsa-let-7b-5p, hsa-let-7c-5p, hsa-let-7d-5p, hsa-let-7e-5p, hsa-let-7f-5p, hsa-let-7g-5p, hsa-let-7i-5p, hsa-miR-100-5p, hsa-miR-103a-3p, hsa-miR-106b-5p, hsa-miR-107, hsa-miR-1200, hsa-miR-1224-3p, hsa-miR-1226-5p, hsa-miR-1237-5p, hsa-miR-124-3p, hsa-miR-1249-5p, hsa-miR-125a-5p, hsa-miR-125b-5p, hsa-miR-1260b, hsa-miR-1271-3p, hsa-miR-1275, hsa-miR-1285-3p, hsa-miR-1297,
hsa-miR-1301-3p, hsa-miR-1306-5p, hsa-miR-132-3p, hsa-miR-133a-3p, hsa-miR-1343-5p, hsa-miR-138-1-3p, hsa-miR-139-3p, hsa-miR-142-3p, hsa-miR-148a-3p, hsa-miR-148b-3p, hsa-miR-149-3p, hsa-miR-149-5p, hsa-miR-150-5p, hsa-miR-152-3p, hsa-miR-15a-5p, hsa-miR-15b-5p, hsa-miR-16-5p, hsa-miR-181a-5p, hsa-miR-181b-5p, hsa-miR-181c-5p, hsa-miR-181d-5p, hsa-miR-1827, hsa-miR-183-5p, hsa-miR-187-5p, hsa-miR-188-3p,
hsa-miR-188-5p, hsa-miR-1908-5p, hsa-miR-1910-3p, hsa-miR-1914-3p, hsa-miR-192-3p, hsa-miR-193b-3p, hsa-miR-195-5p, hsa-miR-196a-5p, hsa-miR-196b-5p, hsa-miR-198, hsa-miR-19a-5p, hsa-miR-19b-1-5p, hsa-miR-19b-2-5p, hsa-miR-2054, hsa-miR-2110, hsa-miR-212-3p, hsa-miR-218-5p, hsa-miR-219b-5p, hsa-miR-221-3p, hsa-miR-222-3p, hsa-miR-224-3p, hsa-miR-2278, hsa-miR-2355-5p, hsa-miR-2682-3p, hsa-miR-26a-1-3p,
hsa-miR-26a-2-3p, hsa-miR-26a-5p, hsa-miR-26b-5p, hsa-miR-28-5p, hsa-miR-298, hsa-miR-302b-5p, hsa-miR-302d-5p, hsa-miR-3064-5p, hsa-miR-30a-5p, hsa-miR-3116, hsa-miR-3121-5p, hsa-miR-3130-3p, hsa-miR-3139, hsa-miR-3140-5p, hsa-miR-3150a-3p, hsa-miR-3175, hsa-miR-3177-5p, hsa-miR-3180, hsa-miR-3180-3p, hsa-miR-3184-3p, hsa-miR-3187-5p, hsa-miR-3196, hsa-miR-3197, hsa-miR-32-5p, hsa-miR-320a-3p,
hsa-miR-320b, hsa-miR-320c, hsa-miR-320d, hsa-miR-331-3p, hsa-miR-335-5p, hsa-miR-340-5p, hsa-miR-345-3p, hsa-miR-34a-5p, hsa-miR-3622a-3p, hsa-miR-3622b-3p, hsa-miR-3646, hsa-miR-3648, hsa-miR-3662, hsa-miR-3663-3p, hsa-miR-3672, hsa-miR-3679-3p, hsa-miR-3680-3p, hsa-miR-3714, hsa-miR-378a-5p, hsa-miR-380-3p, hsa-miR-382-5p, hsa-miR-383-5p, hsa-miR-3926, hsa-miR-3927-3p, hsa-miR-3929,
hsa-miR-3935, hsa-miR-3974, hsa-miR-421, hsa-miR-424-5p, hsa-miR-4252, hsa-miR-4257, hsa-miR-4259, hsa-miR-4280, hsa-miR-4281, hsa-miR-4282, hsa-miR-4286, hsa-miR-4299, hsa-miR-4302, hsa-miR-4319, hsa-miR-4325, hsa-miR-4328, hsa-miR-433-3p, hsa-miR-4330, hsa-miR-4429, hsa-miR-4433a-3p, hsa-miR-4438, hsa-miR-4446-5p, hsa-miR-4458, hsa-miR-4465, hsa-miR-4478,
hsa-miR-4482-3p, hsa-miR-4485-5p, hsa-miR-4488, hsa-miR-4500, hsa-miR-450a-2-3p, hsa-miR-450b-5p, hsa-miR-4510, hsa-miR-4517, hsa-miR-4521, hsa-miR-4524a-3p, hsa-miR-4534, hsa-miR-455-5p, hsa-miR-4633-5p, hsa-miR-4649-3p, hsa-miR-4651, hsa-miR-4661-3p, hsa-miR-4663, hsa-miR-4665-5p, hsa-miR-4670-3p, hsa-miR-4680-3p, hsa-miR-4697-5p, hsa-miR-4698, hsa-miR-4706, hsa-miR-4709-5p, hsa-miR-4711-5p,
hsa-miR-4722-5p, hsa-miR-4728-5p, hsa-miR-4732-3p, hsa-miR-4733-5p, hsa-miR-4749-5p, hsa-miR-4756-3p, hsa-miR-4768-3p, hsa-miR-4786-5p, hsa-miR-4793-3p, hsa-miR-4799-5p, hsa-miR-484, hsa-miR-485-5p, hsa-miR-490-3p, hsa-miR-491-5p, hsa-miR-495-5p, hsa-miR-497-5p, hsa-miR-500b-3p, hsa-miR-5047, hsa-miR-507, hsa-miR-508-5p, hsa-miR-5089-3p, hsa-miR-509-3p, hsa-miR-511-3p, hsa-miR-513c-5p, hsa-miR-514b-5p,
hsa-miR-5189-3p, hsa-miR-5189-5p, hsa-miR-5194, hsa-miR-520a-5p, hsa-miR-522-3p, hsa-miR-525-5p, hsa-miR-532-3p, hsa-miR-532-5p, hsa-miR-544b, hsa-miR-545-3p, hsa-miR-548m, hsa-miR-548s, hsa-miR-548v, hsa-miR-550a-3-5p, hsa-miR-550a-5p, hsa-miR-550b-2-5p, hsa-miR-551b-5p, hsa-miR-557, hsa-miR-5580-3p, hsa-miR-5694, hsa-miR-5697, hsa-miR-5701, hsa-miR-576-3p, hsa-miR-577, hsa-miR-584-3p,
hsa-miR-589-3p, hsa-miR-591, hsa-miR-593-5p, hsa-miR-6073, hsa-miR-608, hsa-miR-6081, hsa-miR-6084, hsa-miR-610, hsa-miR-612, hsa-miR-6124, hsa-miR-6127, hsa-miR-6129, hsa-miR-6130, hsa-miR-6133, hsa-miR-6134, hsa-miR-615-3p, hsa-miR-616-3p, hsa-miR-627-3p, hsa-miR-633, hsa-miR-6501-3p, hsa-miR-6504-5p, hsa-miR-6507-3p, hsa-miR-6511a-5p, hsa-miR-6512-3p, hsa-miR-6516-3p,
hsa-miR-6516-5p, hsa-miR-652-3p, hsa-miR-661, hsa-miR-663a, hsa-miR-663b, hsa-miR-665, hsa-miR-670-5p, hsa-miR-6720-5p, hsa-miR-6731-3p, hsa-miR-6731-5p, hsa-miR-6734-5p, hsa-miR-6738-5p, hsa-miR-6746-5p, hsa-miR-6751-5p, hsa-miR-6760-5p, hsa-miR-6761-5p, hsa-miR-6763-5p, hsa-miR-6771-5p, hsa-miR-6777-5p, hsa-miR-6781-3p, hsa-miR-6782-5p, hsa-miR-6785-5p, hsa-miR-6787-5p, hsa-miR-6797-5p, hsa-miR-6801-3p,
hsa-miR-6803-5p, hsa-miR-6807-5p, hsa-miR-6808-5p, hsa-miR-6810-3p, hsa-miR-6810-5p, hsa-miR-6814-5p, hsa-miR-6816-5p, hsa-miR-6825-5p, hsa-miR-6826-3p, hsa-miR-6831-5p, hsa-miR-6834-5p, hsa-miR-6838-5p, hsa-miR-6843-3p, hsa-miR-6846-5p, hsa-miR-6847-5p, hsa-miR-6848-3p, hsa-miR-6848-5p, hsa-miR-6849-3p, hsa-miR-6854-5p, hsa-miR-6856-3p, hsa-miR-6857-5p, hsa-miR-6860, hsa-miR-6864-3p, hsa-miR-6866-3p, hsa-miR-6873-5p,
hsa-miR-6883-5p, hsa-miR-6884-3p, hsa-miR-6884-5p, hsa-miR-6889-3p, hsa-miR-6889-5p, hsa-miR-6893-5p, hsa-miR-708-5p, hsa-miR-7109-5p, hsa-miR-7112-3p, hsa-miR-7151-3p, hsa-miR-7156-3p, hsa-miR-7159-3p, hsa-miR-7160-5p, hsa-miR-7162-3p, hsa-miR-718, hsa-miR-766-3p, hsa-miR-767-5p, hsa-miR-7703, hsa-miR-7852-3p, hsa-miR-8060, hsa-miR-8062, hsa-miR-8063, hsa-miR-8077, hsa-miR-8082, hsa-miR-8085,
hsa-miR-873-5p, hsa-miR-874-5p, hsa-miR-9-5p, hsa-miR-92a-3p, hsa-miR-92b-3p, hsa-miR-93-3p, hsa-miR-934, hsa-miR-939-3p, hsa-miR-939-5p, hsa-miR-940, hsa-miR-9500, hsa-miR-98-5p

microRNA set: Golgi medial cisterna (GO:0005797)
